# negative regulation of vascular associated smooth muscle cell migration

Organism: Macaca mulatta
Source: Gene Ontology annotations
Aspect: biological process
Evidence codes: IEA electronic annotation; ISS sequence or structural similarity

Any process that stops, prevents or reduces the frequency, rate or extent of vascular associated smooth muscle cell migration.

Genes annotated directly (4):
- MYOCD (myocardin): involved in, IEA
- ADIPOQ (adiponectin, C1Q and collagen domain containing): involved in, IEA; ISS
- MEF2C (myocyte enhancer factor 2C): involved in, IEA
- PRKG1 (protein kinase cGMP-dependent 1): involved in, IEA

Identifier: GO:1904753
Synonyms: down regulation of vascular associated smooth muscle cell migration; down regulation of vascular smooth muscle cell migration; down-regulation of vascular associated smooth muscle cell migration; down-regulation of vascular smooth muscle cell migration; downregulation of vascular associated smooth muscle cell migration; downregulation of vascular smooth muscle cell migration
Parent terms: is a negative regulation of smooth muscle cell migration; is a regulation of vascular associated smooth muscle cell migration
Regulates: negatively regulates vascular associated smooth muscle cell migration
